# GO0044332 wnt receptor signaling pathway involved in dorsal ventral axis specification

Organism: Homo sapiens
Source: miEAA, miRWalk GO mature

microRNAs (10):
- hsa-miR-24-3p
- hsa-miR-335-5p
- hsa-miR-940
- hsa-miR-7-5p
- hsa-miR-26b-5p
- hsa-miR-92a-3p
- hsa-miR-26a-5p
- hsa-miR-149-5p
- hsa-miR-628-3p
- hsa-miR-221-3p
